establishment of cell polarity
Danio rerio, Gene Ontology annotations

The specification and formation of anisotropic intracellular organization or cell growth patterns.

Identifier: GO:0030010
Synonyms: cell polarization
Parent terms: is a establishment or maintenance of cell polarity
Child terms with annotated genes: establishment of cell polarity involved in ameboidal cell migration (5); establishment of spindle orientation (17); establishment of monopolar cell polarity (5); establishment of epithelial cell polarity (9)
Aspect: biological process
Evidence codes: IBA biological aspect of ancestor; IEA electronic annotation; IMP mutant phenotype

Genes annotated directly (2):
- vangl2 (VANGL planar cell polarity protein 2): acts upstream of or within, IMP PMID:12105418
- stat3 (signal transducer and activator of transcription 3 (acute-phase response factor)): acts upstream of or within, IMP PMID:15452141

Genes annotated directly: involved in, IEA (11):
arl14, cdh1, cdh13, cdh15, cdh2, cdh28, cdh30, cdh31, si:busm1-71b9.3, si:dkey-30c15.12, zmp:0000000625

Genes annotated directly: involved in, IBA (9):
- pard3bb (par-3 family cell polarity regulator beta b)
- rhoj (ras homolog family member J)
- si:ch211-133l11.10 (si:ch211-133l11.10)
- rhoub (ras homolog family member Ub)
- prickle1b (prickle homolog 1b)
- pard3ba (par-3 family cell polarity regulator beta a)
- sdccag8 (SHH signaling and ciliogenesis regulator sdccag8)
- brsk2b (BR serine/threonine kinase 2b)
- prkci (protein kinase C, iota)

Further genes annotated to more specific terms (27):
amot, amotl1, amotl2a, amotl2b, aplnrb, cldn7b, dctn1b, fn1a, frmd4a, frmd4ba, frmd4bb, hoxb1b, ift88, llgl1, llgl2, myo9aa, ndel1a, ndel1b, numa1, odad3, pafah1b1a, pafah1b1b, scrib, sipa1l3, spdl1,
wnt11f2, wtip
